# Distal myotilinopathy

Organism: Homo sapiens
Source: Orphanet rare diseases and associated genes

A rare, late adult-onset myofibrillar myopathy characterized by progressive distal muscle weakness associated with peripheral neuropathy and hyporeflexia. Ambulation may be lost within a few years.

Associated genes (1):
- MYOT (myotilin): disease-causing germline mutation(s), PMID:15111675 PMID:16793270 PMID:21361873

Identifier: ORPHA:98911
Parent terms: is a Autosomal dominant distal myopathy; is a Myotilinopathy
